proximal/distal pattern formation involved in nephron development
Rattus norvegicus, Gene Ontology annotations

The regionalization process in which specific areas of cell differentiation are determined along a proximal/distal axis of a nephron. The proximal/distal axis is defined by a line that runs from the center of the kidney (proximal end) outward (distal end).

Identifier: GO:0072047
Synonyms: proximal-distal pattern formation involved in nephron development; proximal/distal nephron patterning
Parent terms: is a proximal/distal pattern formation; part of nephron development
Child terms with annotated genes: specification of nephron tubule identity (5); proximal/distal pattern formation involved in metanephric nephron development (2)
Aspect: biological process
Evidence codes: IEA electronic annotation; ISO sequence orthology

Genes annotated directly (1):
- Irx3 (iroquois homeobox 3): involved in, IEA; ISO

Further genes annotated to more specific terms (4):
Hes5, Irx1, Irx2, Osr1
